MG(0:0/20:3(11Z,14Z,17Z)/0:0)
Homo sapiens, Harmonizome dataset HMDB Metabolites of Enzymes

Link: http://www.hmdb.ca/metabolites/HMDB11545
Set type: metabolite
Association: protein-metabolite associations by manual literature curation
Measurement: association by literature curation

Genes (8):
MOGAT2, MOGAT3, AGK, MGLL, ENPP6, MOGAT1, ACP6, LIPE
